Compound: SB656104
Species: Homo sapiens
Database: Probes & Drugs

Targets (11):
- ADRA1A (adrenoceptor alpha 1A): biochemical pActivity 6.66
- HTR1A (5-hydroxytryptamine receptor 1A): cellular pActivity 6.42
- HTR1B (5-hydroxytryptamine receptor 1B): biochemical pActivity 6.2
- HTR1D (5-hydroxytryptamine receptor 1D): biochemical pActivity 7.6
- HTR2A (5-hydroxytryptamine receptor 2A): cellular pActivity 7.2
- HTR2B (5-hydroxytryptamine receptor 2B): cellular pActivity 7.04
- HTR2C (5-hydroxytryptamine receptor 2C): cellular pActivity 6.57
- HTR4 (5-hydroxytryptamine receptor 4): biochemical pActivity 5.72
- HTR5A (5-hydroxytryptamine receptor 5A): cellular pActivity 6.74
- HTR6 (5-hydroxytryptamine receptor 6): biochemical pActivity 6.07
- HTR7 (5-hydroxytryptamine receptor 7): antagonist; biochemical pActivity 8.7; cellular pActivity 8.59
